Relations of Homo sapiens SPATA32 in MSigDB transcription factor motif sets, through Pathway Commons

SPATA32 has its expression controlled by ATF1; ESRRA; GATA1; LEF1; MTF1; NR1H3; RXRB.